Organism: Mus musculus
Source: Gene Ontology annotations
Aspect: molecular function
Evidence codes: IBA biological aspect of ancestor; IDA direct assay; IEA electronic annotation; IMP mutant phenotype; ISO sequence orthology; ISS sequence or structural similarity

Genes annotated directly (6):
- Slc38a2 (solute carrier family 38, member 2): enables, ISO; IEA
- Sfxn1 (sideroflexin 1): enables, IMP PMID:35235340; ISS; IEA; ISO
- Slc38a5 (solute carrier family 38, member 5): enables, ISO; IEA
- Slc1a5 (solute carrier family 1 (neutral amino acid transporter), member 5): enables, ISO
- Slc1a4 (solute carrier family 1 (glutamate/neutral amino acid transporter), member 4): enables, IDA PMID:11030592; IBA; ISO; IEA
- Sfxn3 (sideroflexin 3): enables, ISS; IEA; ISO

GO term: L-serine transmembrane transporter activity
Enables the transfer of L-serine from one side of a membrane to the other. L-serine is the L-enantiomer of 2-amino-3-hydroxypropanoic acid.
Identifier: GO:0015194
Parent terms: is a L-amino acid transmembrane transporter activity
